mitochondrial crista junction (GO:0044284)
Homo sapiens, miEAA, GO Annotations indirect mature

microRNAs (120):
- hsa-miR-5011-5p
- hsa-miR-30c-2-3p
- hsa-miR-5703
- hsa-miR-26b-5p
- hsa-miR-17-5p
- hsa-miR-3929
- hsa-miR-3689b-3p
- hsa-miR-4478
- hsa-miR-1273h-5p
- hsa-miR-450a-1-3p
- hsa-miR-6855-3p
- hsa-miR-376a-5p
- hsa-miR-210-5p
- hsa-miR-6779-5p
- hsa-miR-515-5p
- hsa-miR-6892-3p
- hsa-miR-7706
- hsa-miR-3183
- hsa-miR-4318
- hsa-miR-518e-3p
- hsa-miR-6883-5p
- hsa-miR-4723-3p
- hsa-miR-3622a-3p
- hsa-miR-6799-5p
- hsa-miR-148a-5p
- hsa-miR-4649-3p
- hsa-miR-6884-5p
- hsa-miR-141-3p
- hsa-miR-7977
- hsa-miR-1277-5p
- hsa-miR-4755-5p
- hsa-miR-5787
- hsa-miR-4516
- hsa-miR-4733-5p
- hsa-miR-4536-5p
- hsa-miR-6741-5p
- hsa-miR-4439
- hsa-miR-6769b-3p
- hsa-miR-454-5p
- hsa-miR-4434
- hsa-miR-485-5p
- hsa-miR-7160-5p
- hsa-miR-4749-3p
- hsa-miR-423-3p
- hsa-miR-4695-5p
- hsa-miR-3689a-3p
- hsa-miR-520h
- hsa-miR-6893-5p
- hsa-miR-665
- hsa-miR-24-3p
- hsa-miR-4277
- hsa-miR-615-3p
- hsa-miR-383-3p
- hsa-miR-5006-3p
- hsa-miR-6808-5p
- hsa-miR-1827
- hsa-miR-940
- hsa-miR-4722-5p
- hsa-miR-7162-3p
- hsa-miR-2115-5p
- hsa-miR-6894-5p
- hsa-miR-6788-5p
- hsa-miR-3977
- hsa-miR-7106-5p
- hsa-miR-4768-3p
- hsa-miR-365b-3p
- hsa-miR-6800-3p
- hsa-miR-6883-3p
- hsa-miR-6780a-5p
- hsa-miR-3973
- hsa-miR-5690
- hsa-miR-30c-1-3p
- hsa-miR-3136-5p
- hsa-miR-34a-5p
- hsa-miR-6089
- hsa-miR-5581-3p
- hsa-miR-6771-5p
- hsa-miR-200a-3p
- hsa-miR-3622b-3p
- hsa-miR-4505
- hsa-miR-6746-5p
- hsa-miR-6777-3p
- hsa-miR-6513-5p
- hsa-miR-3122
- hsa-miR-365a-3p
- hsa-miR-4284
- hsa-miR-6885-3p
- hsa-miR-211-5p
- hsa-miR-584-3p
- hsa-miR-296-3p
- hsa-miR-6785-5p
- hsa-miR-484
- hsa-miR-4760-5p
- hsa-miR-3924
- hsa-miR-519e-5p
- hsa-miR-30b-3p
- hsa-miR-5589-5p
- hsa-miR-5580-3p
- hsa-miR-623
- hsa-miR-3689c
- hsa-miR-6776-5p
- hsa-miR-190a-3p
- hsa-miR-652-3p
- hsa-miR-675-5p
- hsa-miR-136-5p
- hsa-miR-4266
- hsa-miR-520g-3p
- hsa-miR-3938
- hsa-miR-149-3p
- hsa-miR-887-5p
- hsa-miR-4513
- hsa-miR-8061
- hsa-miR-4779
- hsa-miR-4746-3p
- hsa-miR-3913-5p
- hsa-miR-204-5p
- hsa-miR-6857-3p
- hsa-miR-4728-5p
- hsa-miR-4466
- hsa-miR-6765-3p
